associative memory defective
Caenorhabditis elegans, WormBase phenotype annotations

Animals are deficient in their recalled and repeated responses to stimuli they are exposed to during learning and memory paradigms.

Identifier: WBPhenotype:0001785
Parent terms: is a associative memory phenotype
Child terms with annotated genes: long-term associative olfactory memory defective (1)

Genes whose perturbation gives this phenotype (31):
- add-1 (Adducin-related protein 1;Class II aldolase/adducin N-terminal domain-containing protein): (allele) WBPaper00040733
- nmr-2 (Ionotropic glutamate receptor C-terminal domain-containing protein;PBPe domain-containing protein): (allele) WBPaper00031974
- K01A6.18 (ncRNA): (allele) WBPaper00034656
- sra-11 (Serpentine receptor class alpha-11): (allele) WBPaper00054194
- ttx-3 (LIM/homeobox protein ttx-3): (allele) WBPaper00054194
- wrk-1 (Ig-like domain-containing protein): (allele) WBPaper00046360
- tag-273 (LIM zinc-binding domain-containing protein): (allele) WBPaper00046360
- set-30 (MYND-type domain-containing protein): (allele) WBPaper00046360
- tag-234 (UPAR/Ly6 domain-containing protein): (allele) WBPaper00046360
- stau-1 (DRBM domain-containing protein): (allele) WBPaper00040253
- tdc-1 (Tyrosine decarboxylase): (allele) WBPaper00031974
- jkk-1 (Dual specificity mitogen-activated protein kinase kinase jkk-1): (allele) WBPaper00046360
- F35C8.8 (uncharacterized protein): (allele) WBPaper00046360
- mbr-1 (Mblk-1-related factor 1): (allele) WBPaper00046360
- glr-1 (Glutamate receptor 1): (allele) WBPaper00040253
- egl-30 (Guanine nucleotide-binding protein subunit alpha): (allele) WBPaper00054194
- nid-1 (Nidogen): (allele) WBPaper00046360
- F55A4.4 (pseudo): (allele) WBPaper00040253
- slo-1 (BK channel;Calcium-activated potassium channel slo-1): (allele) WBPaper00046360
- crh-1 (CREB homolog crh-1): (allele) WBPaper00040253; (allele) WBPaper00046360
- ccdc-149 (Coiled-coil domain-containing protein 149): (allele) WBPaper00046360
- jnk-1 (Stress-activated protein kinase jnk-1): (allele) WBPaper00046360
- F41D9.11 (ncRNA): (allele) WBPaper00046360
- unc-43 (Calcium/calmodulin-dependent protein kinase II association-domain domain-containing protein;Calcium/calmodulin-dependent protein kinase type II): (allele) WBPaper00046360
- F55A4.3 (Stress-associated endoplasmic reticulum protein): (allele) WBPaper00040253
- magi-1 (Guanylate kinase;Membrane-associated guanylate kinase, WW and PDZ domain-containing protein 2;PDZ domain-containing protein): (allele) WBPaper00034656
- unc-86 (Transcription factor unc-86): (allele) WBPaper00046360
- hda-4 (Histone deacetylase 4): (RNAi) WBPaper00039939
- nmr-1 (LITAF domain-containing protein): (allele) WBPaper00031974
- Y57G11A.226 (ncRNA): (allele) WBPaper00046360
- K11E8.7 (ncRNA): (allele) WBPaper00046360
